Glioblastoma
Homo sapiens, DisGeNET, curated associations

UMLS: C0017636
Class: Neoplastic Process

Associated genes (79):
- EGFR (epidermal growth factor receptor): score 0.70; CGI, CTD; 3 papers
- MTOR (mechanistic target of rapamycin kinase): score 0.50; CTD; 1 papers
- H3-3A (H3.3 histone A): score 0.50; CTD; 2 papers
- PTEN (phosphatase and tensin homolog): score 0.50; UNIPROT; 0 papers
- BMI1 (BMI1 proto-oncogene, polycomb ring finger): score 0.40; CTD; 1 papers
- CHI3L1 (chitinase 3 like 1): score 0.40; CTD; 1 papers
- CTSB (cathepsin B): score 0.40; CTD; 1 papers
- EGF (epidermal growth factor): score 0.40; CTD; 1 papers
- FN1 (fibronectin 1): score 0.40; CTD; 1 papers
- HIF1A (hypoxia inducible factor 1 subunit alpha): score 0.40; CTD; 1 papers
- IL1B (interleukin 1 beta): score 0.40; CTD; 1 papers
- CXCL8 (C-X-C motif chemokine ligand 8): score 0.40; CTD; 1 papers
- MDM4 (MDM4 regulator of p53): score 0.40; CTD; 1 papers
- MET (MET proto-oncogene, receptor tyrosine kinase): score 0.40; CTD; 1 papers
- MGMT (O-6-methylguanine-DNA methyltransferase): score 0.40; CTD; 2 papers
- MMP2 (matrix metallopeptidase 2): score 0.40; CTD; 1 papers
- MMP9 (matrix metallopeptidase 9): score 0.40; CTD; 1 papers
- MYC (MYC proto-oncogene, bHLH transcription factor): score 0.40; CTD; 1 papers
- NF1 (neurofibromin 1): score 0.40; CTD; 1 papers
- NOTCH1 (notch receptor 1): score 0.40; CTD; 1 papers
- PDGFRA (platelet derived growth factor receptor alpha): score 0.40; CGI; 0 papers
- VEGFA (vascular endothelial growth factor A): score 0.40; CTD; 1 papers
- TNFSF10 (TNF superfamily member 10): score 0.40; CTD; 1 papers
- PROM1 (prominin 1): score 0.40; CTD; 3 papers
- IL2 (interleukin 2): score 0.38; CTD; 1 papers
- NOTCH2 (notch receptor 2): score 0.38; CTD; 1 papers
- GDNF (glial cell derived neurotrophic factor): score 0.37; CTD; 1 papers
- H2AX (H2A.X variant histone): score 0.37; CTD; 1 papers
- PRKN (parkin RBR E3 ubiquitin protein ligase): score 0.37; CTD; 1 papers
- PTK2 (protein tyrosine kinase 2): score 0.37; CTD; 1 papers
- TP53BP1 (tumor protein p53 binding protein 1): score 0.36; CTD; 1 papers
- CDK6 (cyclin dependent kinase 6): score 0.35; CTD; 1 papers
- CTSK (cathepsin K): score 0.35; CTD; 1 papers
- WT1 (WT1 transcription factor): score 0.35; CTD; 1 papers
- JAG1 (jagged canonical Notch ligand 1): score 0.34; CTD; 1 papers
- APC (APC regulator of Wnt signaling pathway): score 0.34; CTD; 1 papers
- TGM2 (transglutaminase 2): score 0.34; CTD; 2 papers
- RECK (reversion inducing cysteine rich protein with kazal motifs): score 0.34; CTD; 1 papers
- NDRG1 (N-myc downstream regulated 1): score 0.34; CTD; 1 papers
- RUNX1 (RUNX family transcription factor 1): score 0.33; CTD; 1 papers
- RUNX3 (RUNX family transcription factor 3): score 0.33; CTD; 1 papers
- CD9 (CD9 molecule): score 0.33; CTD; 1 papers
- DAXX (death domain associated protein): score 0.33; CGI; 0 papers
- FAT1 (FAT atypical cadherin 1): score 0.33; CTD; 1 papers
- PIM1 (Pim-1 proto-oncogene, serine/threonine kinase): score 0.33; CTD; 1 papers
- PML (PML nuclear body scaffold): score 0.33; CTD; 1 papers
- BRD2 (bromodomain containing 2): score 0.33; CTD; 1 papers
- LZTR1 (leucine zipper like post translational regulator 1): score 0.33; CTD; 1 papers
- H3C2 (H3 clustered histone 2): score 0.33; CTD; 1 papers
- BHLHE40 (basic helix-loop-helix family member e40): score 0.33; CTD; 1 papers
- HEY1 (hes related family bHLH transcription factor with YRPW motif 1): score 0.33; CTD; 1 papers
- TES (testin LIM domain protein): score 0.33; CTD; 1 papers
- GSTT1 (glutathione S-transferase theta 1): score 0.32; CTD; 1 papers
- BRD4 (bromodomain containing 4): score 0.32; CTD; 2 papers
- SUZ12 (SUZ12 polycomb repressive complex 2 subunit): score 0.32; CTD; 1 papers
- POLK (DNA polymerase kappa): score 0.32; CTD; 1 papers
- SRRT (serrate, RNA effector molecule): score 0.32; CTD; 1 papers
- BCHE (butyrylcholinesterase): score 0.31; CTD; 1 papers
- DUSP6 (dual specificity phosphatase 6): score 0.31; CTD; 1 papers
- FOSL2 (FOS like 2, AP-1 transcription factor subunit): score 0.31; CTD; 1 papers
- HES1 (hes family bHLH transcription factor 1): score 0.31; CTD; 1 papers
- IFNA2 (interferon alpha 2): score 0.31; CTD; 1 papers
- JAG2 (jagged canonical Notch ligand 2): score 0.31; CTD; 1 papers
- NOTCH3 (notch receptor 3): score 0.31; CTD; 1 papers
- LTBP4 (latent transforming growth factor beta binding protein 4): score 0.31; CTD; 1 papers
- SEPTIN14 (septin 14): score 0.31; CTD; 1 papers
- CCNH (cyclin H): score 0.30; CTD; 1 papers
- CSTA (cystatin A): score 0.30; CTD; 1 papers
- CSTB (cystatin B): score 0.30; CTD; 1 papers
- CTNND2 (catenin delta 2): score 0.30; CTD; 1 papers
- GRIK2 (glutamate ionotropic receptor kainate type subunit 2): score 0.30; CTD; 1 papers
- NCOR1 (nuclear receptor corepressor 1): score 0.30; CTD; 1 papers
- ZBTB7A (zinc finger and BTB domain containing 7A): score 0.30; CTD; 1 papers
- LRRC59 (leucine rich repeat containing 59): score 0.30; CTD; 1 papers
- TRMT11 (tRNA methyltransferase 11): score 0.30; CTD; 1 papers
- TMEM135 (transmembrane protein 135): score 0.30; CTD; 1 papers
- MACIR (macrophage immunometabolism regulator): score 0.30; CTD; 1 papers
- DEUP1 (deuterosome assembly protein 1): score 0.30; CTD; 1 papers
- SLC22A10 (solute carrier family 22 member 10 (gene/pseudogene)): score 0.30; CTD; 1 papers
